GO term: digestive tract development
Species: Homo sapiens
Database: Gene Ontology annotations
Description: The process whose specific outcome is the progression of the digestive tract over time, from its formation to the mature structure. The digestive tract is the anatomical structure through which food passes and is processed.
Identifier: GO:0048565
Parent terms: is a tube development; is a animal gross anatomical part developmental process; part of digestive system development
Child terms with annotated genes: ectodermal digestive tract development (1); midgut development (9); enteric smooth muscle cell differentiation (1); digestive tract morphogenesis (24); embryonic digestive tract development (21); pharynx development (3); intestinal epithelial cell differentiation (12); hindgut development (4); stomach development (2); determination of digestive tract left/right asymmetry (7)
Aspect: biological process
Evidence codes: IBA biological aspect of ancestor; IEA electronic annotation; IEP expression pattern; IMP mutant phenotype; ISS sequence or structural similarity

Genes annotated directly (9):
- CHD8 (chromodomain helicase DNA binding protein 8): involved in, IMP PMID:24998929; IBA
- CLMP (CXADR like cell adhesion molecule): involved in, IMP PMID:22155368
- COBL (cordon-bleu WH2 repeat protein): involved in, ISS; IEA
- FGFR2 (fibroblast growth factor receptor 2): involved in, ISS
- FOXF1 (forkhead box F1): involved in, IMP PMID:19500772
- KIT (KIT proto-oncogene, receptor tyrosine kinase): involved in, ISS; IEA
- MIXL1 (Mix paired-like homeobox): involved in, ISS
- NKX2-6 (NK2 homeobox 6): involved in, ISS; IEA
- PKD1 (polycystin 1, transient receptor potential channel interacting): involved in, IEP PMID:11891195

Genes annotated directly: involved in, IBA (4):
CDX1, CDX2, CDX4, NIPBL

Genes annotated directly: involved in, IEA (6):
- CCNB1 (cyclin B1)
- CYP1A1 (cytochrome P450 family 1 subfamily A member 1)
- NPR2 (natriuretic peptide receptor 2)
- PDGFA (platelet derived growth factor subunit A)
- SLC4A2 (solute carrier family 4 member 2)
- TGFB1 (transforming growth factor beta 1)

Further genes annotated to more specific terms (59):
- AGR2 (anterior gradient 2, protein disulphide isomerase family member)
- ALDH1A2 (aldehyde dehydrogenase 1 family member A2)
- ARX (aristaless related homeobox)
- ASS1 (argininosuccinate synthase 1)
- BBS7 (Bardet-Biedl syndrome 7)
- CBFA2T2 (CBFA2/RUNX1 partner transcriptional co-repressor 2)
- CCDC39 (coiled-coil domain 39 molecular ruler complex subunit)
- CCDC40 (coiled-coil domain 40 molecular ruler complex subunit)
- CHRD (chordin)
- CPS1 (carbamoyl-phosphate synthase 1)
- CXCL8 (C-X-C motif chemokine ligand 8)
- DACT1 (dishevelled binding antagonist of beta catenin 1)
- DNAAF1 (dynein axonemal assembly factor 1)
- DNAAF19 (dynein axonemal assembly factor 19)
- EDNRB (endothelin receptor type B)
- EPHB3 (EPH receptor B3)
- FOXE1 (forkhead box E1)
- FOXL1 (forkhead box L1)
- GATA4 (GATA binding protein 4)
- GATA5 (GATA binding protein 5)
- GATA6 (GATA binding protein 6)
- GLI1 (GLI family zinc finger 1)
- GLI2 (GLI family zinc finger 2)
- GLI3 (GLI family zinc finger 3)
- HMGCS2 (3-hydroxy-3-methylglutaryl-CoA synthase 2)
- HOXA13 (homeobox A13)
- HOXD13 (homeobox D13)
- ID2 (inhibitor of DNA binding 2)
- IL6ST (interleukin 6 cytokine family signal transducer)
- KCNQ1 (potassium voltage-gated channel subfamily Q member 1)
- MEGF8 (multiple EGF like domains 8)
- NPHP3 (nephrocystin 3)
- NPY (neuropeptide Y)
- OTC (ornithine transcarbamylase)
- PCSK5 (proprotein convertase subtilisin/kexin type 5)
- PDGFRA (platelet derived growth factor receptor alpha)
- PERCC1 (proline and glutamate rich with coiled coil 1)
- PKDCC (protein kinase domain containing, cytoplasmic)
- PTK6 (protein tyrosine kinase 6)
- PYY (peptide YY)
- RARB (retinoic acid receptor beta)
- RARRES2 (retinoic acid receptor responder 2)
- RBPMS2 (RNA binding protein, mRNA processing factor 2)
- RET (ret proto-oncogene)
- SALL1 (spalt like transcription factor 1)
- SCT (secretin)
- SFRP5 (secreted frizzled related protein 5)
- SIX2 (SIX homeobox 2)
- SMO (smoothened, frizzled class receptor)
- SOX11 (SRY-box transcription factor 11)
- SOX17 (SRY-box transcription factor 17)
- SRC (SRC proto-oncogene, non-receptor tyrosine kinase)
- STRA6 (signaling receptor and transporter of retinol STRA6)
- TCF21 (transcription factor 21)
- TGFB2 (transforming growth factor beta 2)
- TNF (tumor necrosis factor)
- WNT11 (Wnt family member 11)
- YAP1 (Yes1 associated transcriptional regulator)
- ZIC3 (Zic family zinc finger 3)
